Relations of Homo sapiens HSPA1A in curated interaction databases, through Pathway Commons (part 3 of 3)

HSPA1A interacts with RAD50 (IntAct) [PMID 20808282]; RAD52 (IntAct) [PMID 19338310]; RAF1 (BioGRID) [PMID 31980649]; RAI14 (BioGRID) [PMID 32687490]; RALGAPB (IntAct) [PMID 24814574]; RAN (BioGRID) [PMID 32687490, 35831314]; RANBP1 (BioGRID) [PMID 32687490]; RANBP3 (BioGRID) [PMID 32687490]; RANBP9 (BioGRID) [PMID 34383978]; RANGAP1 (BioGRID) [PMID 32687490]; RAP2B (BioGRID) [PMID 32687490]; RAPGEF2 (IntAct/BioGRID) [PMID 20936779]; RAPGEF6 (BioGRID) [PMID 33961781]; RARA (BioGRID) [PMID 32687490, 34079125]; RARS1 (BioGRID) [PMID 35831314]; RASA1 (BioGRID) [PMID 31980649]; RASAL2 (BioGRID) [PMID 33961781]; RAVER1 (BioGRID) [PMID 33961781]; RBBP4 (HPRD) [PMID 12670868]; RBBP5 (BioGRID) [PMID 31076518]; RBBP7 (HPRD) [PMID 12670868]; RBM11 (BioGRID) [PMID 32687490]; RBM12 (BioGRID) [PMID 33961781]; RBM14 (BioGRID) [PMID 32687490, 35271311]; RBM15 (BioGRID) [PMID 33961781].
HSPA1A interacts with RBM17 (BioGRID) [PMID 32687490]; RBM39 (BioGRID) [PMID 28302793, 32687490]; RBM45 (IntAct/BioGRID) [PMID 26979993]; RBMS2 (BioGRID) [PMID 32687490]; RBMX (BioGRID) [PMID 32687490]; RBP1 (BioGRID) [PMID 32687490]; RBX1 (BioGRID) [PMID 12481031, 30349055, 35831314]; RC3H1 (BioGRID) [PMID 30209976, 33961781]; RC3H2 (BioGRID) [PMID 30209976]; RCC2 (BioGRID) [PMID 32687490]; RCCD1 (BioGRID) [PMID 33961781]; RCL1 (BioGRID) [PMID 32687490]; RCOR1 (BioGRID) [PMID 34709266, 35831314]; RCOR3 (BioGRID) [PMID 35831314]; RDH11 (BioGRID) [PMID 32687490]; RECQL (BioGRID) [PMID 32687490]; RECQL4 (BioGRID) [PMID 29229926, 34921745]; REEP5 (BioGRID) [PMID 34079125]; RELA (BioGRID/HPRD) [PMID 9250404, 24175631, 32687490, 33961781]; REST (BioGRID) [PMID 27976729]; REXO2 (BioGRID) [PMID 32687490]; RFC2 (BioGRID) [PMID 32687490]; RFC4 (BioGRID) [PMID 32687490]; RFC5 (BioGRID) [PMID 32687490]; RHOA (BioGRID/HPRD) [PMID 12490434, 31980649].
HSPA1A interacts with RHOF (BioGRID) [PMID 33961781]; RICTOR (IntAct) [PMID 17461779]; RIN3 (BioGRID) [PMID 32552912]; RING1 (DIP/HPRD) [PMID 12167701, 20543829]; RIOK1 (BioGRID) [PMID 21081503]; RIPK1 (BioGRID) [PMID 33961781]; RMDN1 (BioGRID) [PMID 32687490]; RMI1 (BioGRID) [PMID 33961781]; RMND5A (BioGRID) [PMID 29911972]; RNASEH2A (BioGRID) [PMID 33961781]; RNASEL (HPRD) [PMID 12167701]; RNF113A (BioGRID) [PMID 35819319]; RNF167 (BioGRID) [PMID 32687490]; RNF2 (DIP/BioGRID/HPRD) [PMID 12167701, 20543829, 24457600]; RNF207 (BioGRID) [PMID 25281747]; RNF208 (BioGRID) [PMID 31862882]; RNF213 (BioGRID) [PMID 32687490]; RNF25 (BioGRID) [PMID 33961781]; RNF31 (BioGRID) [PMID 27545878, 33961781]; RNF43 (BioGRID) [PMID 35676246]; RNF7 (BioGRID) [PMID 35831314]; RNF8 (BioGRID) [PMID 35831895]; RO60 (BioGRID) [PMID 35831314]; ROCK1 (IntAct/BioGRID) [PMID 21281639, 32687490]; ROR1 (BioGRID) [PMID 35384245].
HSPA1A interacts with ROR2 (BioGRID) [PMID 35384245]; ROS1 (BioGRID) [PMID 35384245]; RPL10 (BioGRID) [PMID 32687490]; RPL10A (BioGRID) [PMID 32687490]; RPL12 (BioGRID) [PMID 32687490]; RPL13A (BioGRID) [PMID 32687490]; RPL18A (BioGRID) [PMID 32687490]; RPL19 (BioGRID) [PMID 32687490]; RPL22 (BioGRID) [PMID 32687490]; RPL23 (BioGRID) [PMID 32687490]; RPL23A (BioGRID) [PMID 32687490]; RPL26 (BioGRID) [PMID 32687490]; RPL27 (BioGRID) [PMID 32687490]; RPL27A (BioGRID) [PMID 32687490]; RPL28 (BioGRID) [PMID 32687490]; RPL35A (BioGRID) [PMID 32687490]; RPL36AL (BioGRID) [PMID 32687490]; RPL38 (BioGRID) [PMID 32687490]; RPL5 (BioGRID/HPRD) [PMID 16263121, 32687490]; RPL7 (HPRD) [PMID 16263121]; RPL9 (BioGRID) [PMID 32687490]; RPL9P7 (BioGRID) [PMID 32687490]; RPL9P8 (BioGRID) [PMID 32687490]; RPLP0 (BioGRID/HPRD) [PMID 16263121, 35831314]; RPN1 (IntAct/BioGRID) [PMID 28877994, 34079125].
HSPA1A interacts with RPN2 (BioGRID) [PMID 32687490, 34079125]; RPRD1B (IntAct/BioGRID) [PMID 28877994, 32687490]; RPRD2 (BioGRID) [PMID 33961781]; RPS10 (BioGRID) [PMID 32687490]; RPS11 (BioGRID) [PMID 32687490]; RPS19 (BioGRID) [PMID 32687490]; RPS20 (BioGRID) [PMID 32687490]; RPS21 (BioGRID) [PMID 32687490]; RPS23 (BioGRID) [PMID 32687490]; RPS24 (BioGRID) [PMID 32687490]; RPS26 (BioGRID) [PMID 32687490]; RPS3 (BioGRID) [PMID 35831314]; RPS3A (BioGRID/HPRD) [PMID 16263121, 35831314]; RPS4X (HPRD) [PMID 16263121]; RPS5 (BioGRID) [PMID 32687490]; RPS6 (HPRD) [PMID 16263121]; RPS6KA1 (BioGRID) [PMID 31980649]; RPS6KA3 (BioGRID) [PMID 31980649]; RPS6KB2 (BioGRID) [PMID 25324306]; RPS7 (BioGRID) [PMID 32687490]; RPS9 (IntAct/BioGRID) [PMID 17461779, 35831314]; RPSA (IntAct/HPRD) [PMID 16263121, 28877994]; RRBP1 (IntAct) [PMID 28877994]; RREB1 (BioGRID) [PMID 35831314]; RRM1 (BioGRID) [PMID 32687490].
HSPA1A interacts with RRM2 (BioGRID) [PMID 33961781]; RRM2B (BioGRID) [PMID 32687490]; RRP12 (BioGRID) [PMID 32687490]; RRP1B (IntAct/BioGRID) [PMID 20926688, 32687490]; RSL1D1 (BioGRID) [PMID 32687490]; RSPRY1 (IntAct) [PMID 28877994]; RTCA (BioGRID) [PMID 32687490]; RTCB (BioGRID) [PMID 32687490]; RTF1 (BioGRID) [PMID 33961781]; RTN4 (BioGRID) [PMID 32687490]; RUFY1 (BioGRID) [PMID 33961781, 36282215]; RUNX1 (BioGRID) [PMID 28533407]; RUVBL1 (IntAct/BioGRID/HPRD) [PMID 12963728, 20808282, 32687490]; RUVBL2 (IntAct/BioGRID/HPRD) [PMID 12963728, 20808282, 32687490]; RYK (BioGRID) [PMID 35384245]; S100A11 (BioGRID) [PMID 32687490]; S100A2 (BioGRID) [PMID 35831314]; S100A8 (BioGRID) [PMID 32687490]; S100B (IntAct) [PMID 32814053]; SAE1 (BioGRID) [PMID 25027693]; SAFB (IntAct) [PMID 28877994]; SAP30 (HPRD) [PMID 12670868]; SAP30BP (BioGRID) [PMID 32687490]; SCAMP2 (BioGRID) [PMID 32687490]; SCARB2 (BioGRID) [PMID 32687490].
HSPA1A interacts with SCCPDH (BioGRID) [PMID 32687490]; SCFD1 (BioGRID) [PMID 32687490]; SCMH1 (HPRD) [PMID 12167701]; SCYL2 (BioGRID) [PMID 33961781]; SDC4 (IntAct/BioGRID) [PMID 28877994, 32687490]; SEC13 (IntAct) [PMID 28877994]; SEC16A (BioGRID) [PMID 32687490]; SEC22B (BioGRID) [PMID 32687490]; SEC23A (IntAct) [PMID 28877994]; SEC23B (IntAct) [PMID 28877994]; SEC24C (IntAct) [PMID 28877994]; SEC31A (BioGRID) [PMID 32687490]; SEC61B (BioGRID) [PMID 32687490]; SEH1L (IntAct) [PMID 28877994]; SEMA7A (IntAct) [PMID 28877994]; SENP2 (BioGRID) [PMID 29969578]; SEPHS1 (IntAct) [PMID 28877994]; SEPTIN11 (BioGRID) [PMID 32687490]; SEPTIN2 (IntAct/BioGRID) [PMID 28877994, 32687490]; SEPTIN7 (IntAct) [PMID 28877994]; SEPTIN9 (BioGRID) [PMID 32687490]; SERF2 (HPRD) [PMID 16263121]; SERPINB12 (BioGRID) [PMID 32687490]; SERPINB13 (BioGRID) [PMID 32687490]; SERPINH1 (IntAct) [PMID 28877994].
HSPA1A interacts with SET (IntAct/BioGRID/HPRD) [PMID 16212417, 28877994, 32687490]; SETD1A (IntAct/BioGRID) [PMID 28877994, 29474905, 31076518]; SETDB1 (BioGRID) [PMID 32687490]; SF1 (IntAct/BioGRID) [PMID 28877994, 32687490, 33961781]; SF3A1 (BioGRID) [PMID 32687490]; SF3B1 (BioGRID) [PMID 32687490]; SF3B2 (BioGRID) [PMID 32687490]; SF3B4 (BioGRID) [PMID 32687490]; SF3B6 (BioGRID) [PMID 32687490]; SFPQ (IntAct) [PMID 28877994]; SGCG (IntAct/BioGRID) [PMID 23414517]; SGF29 (IntAct) [PMID 28877994]; SGTA (IntAct/BioGRID) [PMID 28877994, 35543156]; SH2D1B (BioGRID) [PMID 25814554]; SH3BGRL (BioGRID) [PMID 31980649]; SH3GL1 (IntAct) [PMID 28877994]; SH3KBP1 (IntAct/BioGRID) [PMID 28877994, 31980649]; SHC1 (BioGRID) [PMID 19380743, 24189400, 31980649]; SHKBP1 (IntAct) [PMID 28877994]; SHMT2 (BioGRID) [PMID 32687490]; SHTN1 (BioGRID) [PMID 33961781]; SIK1 (HPRD) [PMID 16306228]; SIK2 (BioGRID/HPRD) [PMID 16306228, 33961781]; SIK3 (HPRD) [PMID 16306228]; SIN3A (BioGRID/HPRD) [PMID 12670868, 32687490].
HSPA1A interacts with SIN3B (BioGRID/HPRD) [PMID 12670868, 32687490]; SIPA1L3 (IntAct) [PMID 28877994]; SIRPA (BioGRID) [PMID 19299420]; SKA3 (BioGRID) [PMID 32687490, 33961781]; SLBP (IntAct) [PMID 28877994]; SLC12A3 (BioGRID) [PMID 23482560]; SLC13A1 (BioGRID) [PMID 18407958]; SLC16A1 (BioGRID) [PMID 32687490]; SLC1A4 (BioGRID) [PMID 32687490]; SLC20A1 (BioGRID) [PMID 32687490]; SLC25A11 (BioGRID) [PMID 32687490]; SLC25A3 (BioGRID) [PMID 32687490]; SLC25A5 (HPRD) [PMID 16306228]; SLC27A3 (BioGRID) [PMID 28514442]; SLC2A8 (BioGRID) [PMID 33961781]; SLC34A2 (HPRD) [PMID 15189447]; SLC39A14 (BioGRID) [PMID 32687490]; SLC3A2 (BioGRID) [PMID 32687490]; SLC5A1 (BioGRID/HPRD) [PMID 12082088]; SLC6A4 (BioGRID) [PMID 25202009]; SLC7A5 (BioGRID) [PMID 32687490]; SLK (BioGRID) [PMID 33961781]; SMAD2 (IntAct) [PMID 18729074]; SMAD3 (IntAct) [PMID 18729074]; SMAP1 (BioGRID) [PMID 32687490, 33961781].
HSPA1A interacts with SMAP2 (BioGRID) [PMID 33961781]; SMARCA5 (HPRD) [PMID 12167701]; SMARCB1 (IntAct) [PMID 30108113]; SMARCC1 (BioGRID) [PMID 32687490]; SMC4 (BioGRID) [PMID 32687490]; SMG7 (BioGRID) [PMID 33961781]; SMN1 (IntAct) [PMID 28877994]; SMN2 (IntAct) [PMID 28877994]; SMTN (IntAct) [PMID 28877994]; SMURF1 (BioGRID) [PMID 23184937]; SNAP29 (BioGRID) [PMID 32687490]; SNCA (IntAct/BioGRID) [PMID 19875982, 21985244, 31980649]; SNCB (BioGRID) [PMID 19875982]; SND1 (BioGRID) [PMID 32687490]; SNIP1 (BioGRID) [PMID 30404004]; SNRK (HPRD) [PMID 16306228]; SNRNP70 (IntAct) [PMID 28877994]; SNRPA1 (BioGRID) [PMID 32687490]; SNRPD2 (BioGRID) [PMID 32687490]; SNRPD3 (BioGRID) [PMID 32687490]; SNRPE (BioGRID) [PMID 32687490]; SNW1 (IntAct/BioGRID) [PMID 28877994, 32687490]; SNX1 (BioGRID) [PMID 32687490]; SNX9 (IntAct) [PMID 28877994]; SOCS1 (BioGRID) [PMID 31980649].
HSPA1A interacts with SOD1 (IntAct/BioGRID) [PMID 21252941, 32687490]; SON (BioGRID) [PMID 32687490]; SORBS1 (IntAct) [PMID 28877994]; SORBS2 (IntAct) [PMID 28877994]; SOX9 (BioGRID/HPRD) [PMID 11356186]; SPAG1 (BioGRID) [PMID 32687490, 33961781]; SPART (BioGRID) [PMID 32687490]; SPDL1 (BioGRID) [PMID 30258100]; SPEN (BioGRID) [PMID 33961781]; SPINT1 (IntAct) [PMID 28877994]; SPOP (BioGRID) [PMID 32905556]; SPRTN (BioGRID) [PMID 23042605, 33567341]; SPTAN1 (IntAct/HPRD) [PMID 16263121, 28877994]; SPTBN1 (IntAct) [PMID 28877994]; SQLE (BioGRID) [PMID 32687490]; SQSTM1 (IntAct/BioGRID) [PMID 28877994, 32814053, 33545068, 34079125]; SRA1 (BioGRID) [PMID 35831314]; SRC (IntAct/BioGRID) [PMID 28877994, 31980649]; SREK1 (BioGRID) [PMID 32687490]; SRP54 (BioGRID) [PMID 32687490]; SRRM1 (BioGRID) [PMID 32687490]; SRRM2 (IntAct/BioGRID) [PMID 16159877, 22939629, 28877994]; SRRT (IntAct) [PMID 28877994]; SRSF1 (IntAct) [PMID 19116412]; SRSF10 (BioGRID) [PMID 32687490].
HSPA1A interacts with SRSF2 (BioGRID) [PMID 22939629]; SSB (BioGRID) [PMID 32687490]; SSBP1 (BioGRID) [PMID 32687490]; SSR1 (IntAct/BioGRID) [PMID 28877994, 32687490, 34079125]; SSTR3 (IntAct) [PMID 19071123]; ST13 (IntAct/BioGRID/HPRD) [PMID 8887650, 23414517, 32687490, 33957083]; STAM (BioGRID) [PMID 33961781]; STAM2 (BioGRID) [PMID 33961781]; STAT1 (BioGRID) [PMID 32687490]; STAU1 (BioGRID) [PMID 23125841, 30948266, 32687490]; STAU2 (BioGRID) [PMID 32687490]; STIP1 (BIND/IntAct/BioGRID/HPRD) [PMID 9261129, 11413142, 12161444, 15782202, 23414517, 24949977 and 6 more]; STK11 (IntAct/BioGRID) [PMID 14676191]; STK38L (IntAct) [PMID 30108113]; STK4 (IntAct) [PMID 23386615]; STOML2 (IntAct/BioGRID) [PMID 22939629, 28877994, 32687490]; STON2 (IntAct) [PMID 28877994]; STT3A (BioGRID) [PMID 32687490]; STUB1 (IntAct/BioGRID/HPRD) [PMID 10330192, 12150907, 16275660, 20618441, 22939629, 23271055 and 10 more]; STXBP4 (BioGRID) [PMID 33961781]; STYK1 (BioGRID) [PMID 35384245]; SUGT1 (BioGRID) [PMID 32687490]; SULT1C4 (BioGRID) [PMID 30021884]; SUMO2 (BioGRID) [PMID 19394292, 32687490, 32786267]; SUPT16H (BioGRID) [PMID 32687490].
HSPA1A interacts with SUPT5H (BioGRID) [PMID 32687490]; SUPT6H (BioGRID) [PMID 33961781]; SUZ12 (BioGRID) [PMID 24457600]; SWAP70 (BioGRID) [PMID 32687490]; SYK (IntAct) [PMID 32814053]; SYNCRIP (IntAct/BioGRID) [PMID 20808282, 35831314]; SYNE3 (BioGRID) [PMID 34079125]; SYNRG (BioGRID) [PMID 33961781]; TAB1 (BioGRID) [PMID 33961781]; TAB2 (BioGRID) [PMID 33961781]; TACC3 (BioGRID) [PMID 32687490, 33961781]; TAF15 (BioGRID) [PMID 29884807]; TAGLN (BioGRID) [PMID 32687490]; TAGLN2 (BioGRID) [PMID 32687490]; TALDO1 (BioGRID) [PMID 32687490]; TARDBP (BioGRID) [PMID 32687490]; TBC1D5 (BioGRID) [PMID 32687490]; TBCA (BioGRID) [PMID 32687490]; TBCB (BioGRID) [PMID 32687490]; TBCE (BioGRID) [PMID 33961781]; TBL1XR1 (BioGRID) [PMID 32687490]; TBL2 (BioGRID) [PMID 32687490]; TBX3 (BioGRID) [PMID 27684187]; TBX5 (BioGRID) [PMID 35182466]; TCAF1 (BioGRID) [PMID 32687490].
HSPA1A interacts with TCEAL4 (BioGRID) [PMID 32687490]; TCERG1 (BioGRID) [PMID 15456888]; TCF20 (BioGRID) [PMID 33961781]; TCOF1 (BioGRID) [PMID 32687490]; TCP1 (HPRD) [PMID 16263121]; TECR (BioGRID) [PMID 32687490]; TEK (BioGRID) [PMID 35384245]; TELO2 (IntAct) [PMID 20801936]; TERF2IP (IntAct) [PMID 15383534]; TERT (BioGRID) [PMID 20959453]; TET2 (BioGRID) [PMID 29735542]; TFCP2 (BioGRID) [PMID 31501420]; TFG (HPRD) [PMID 16212417]; TGFB1 (BioGRID) [PMID 27684187]; TGM1 (BioGRID) [PMID 32687490]; TGM2 (BioGRID/HPRD) [PMID 16212417, 21988832]; TGOLN2 (IntAct/BioGRID) [PMID 29568061]; THRAP3 (BioGRID) [PMID 32687490]; THUMPD1 (BioGRID) [PMID 32687490]; TIPRL (BioGRID) [PMID 32687490]; TJP1 (BioGRID) [PMID 32687490]; TK1 (BioGRID) [PMID 32687490]; TLE1 (BioGRID) [PMID 33961781]; TLE2 (BioGRID) [PMID 33961781, 37689310]; TLE4 (BioGRID) [PMID 33961781].
HSPA1A interacts with TLN1 (BioGRID) [PMID 32687490, 33961781]; TMED1 (BioGRID) [PMID 32687490]; TMEM109 (BioGRID) [PMID 32687490]; TMPO (BioGRID) [PMID 32687490]; TMX1 (BioGRID) [PMID 32687490]; TNIK (BioGRID) [PMID 33961781]; TNIP2 (BioGRID) [PMID 27609421]; TNK2 (BioGRID) [PMID 31980649]; TNPO1 (BioGRID) [PMID 32687490]; TNS3 (BioGRID) [PMID 32687490]; TOLLIP (BioGRID) [PMID 33545068]; TOM1 (BioGRID) [PMID 32687490]; TOM1L1 (BioGRID) [PMID 33961781]; TOMM34 (BioGRID) [PMID 32687490]; TOMM70 (IntAct/BioGRID/HPRD) [PMID 12526792, 23414517, 32687490, 33845483, 34232536]; TOP2A (BioGRID) [PMID 32687490]; TOR1AIP1 (BioGRID) [PMID 32687490]; TP53 (IntAct/BioGRID/HPRD) [PMID 7811761, 7954368, 8729618, 17184779, 23443559, 25144556 and 3 more]; TP53BP1 (IntAct/BioGRID) [PMID 29656893, 32687490]; TPD52 (BioGRID) [PMID 32687490]; TPD52L2 (BioGRID) [PMID 32687490, 33961781]; TPI1 (BioGRID) [PMID 32687490]; TPM2 (BioGRID) [PMID 32687490]; TPM3 (HPRD) [PMID 16263121]; TRAF2 (IntAct) [PMID 21527913].
HSPA1A interacts with TRAF3IP1 (IntAct/BioGRID) [PMID 20391533]; TRIAP1 (HPRD) [PMID 15735003]; TRIM24 (HPRD) [PMID 12677068]; TRIM25 (BioGRID) [PMID 24399297, 29117863]; TRIM29 (BioGRID) [PMID 26381412]; TRIM31 (BioGRID) [PMID 34650049]; TRIM32 (BioGRID) [PMID 32687490]; TRIM36 (BioGRID) [PMID 34079125]; TRIM37 (BioGRID) [PMID 33194618]; TRIM38 (IntAct/BioGRID) [PMID 21988832, 23414517]; TRIM67 (BioGRID) [PMID 36215168]; TRIP10 (BioGRID) [PMID 32687490]; TRIP6 (BioGRID) [PMID 32687490]; TRRAP (HPRD) [PMID 12963728]; TSFM (BioGRID) [PMID 32687490]; TSSK6 (IntAct/HPRD) [PMID 15870294]; TTC1 (BioGRID/HPRD) [PMID 14503850, 32687490, 33961781]; TTC28 (BioGRID) [PMID 33961781]; TTI1 (IntAct) [PMID 20801936]; TTI2 (IntAct) [PMID 20801936]; TTN (IntAct/BioGRID) [PMID 23414517]; TTYH3 (BioGRID) [PMID 32687490]; TUBA4A (BioGRID) [PMID 22863883]; TUBB (BioGRID) [PMID 22863883, 32687490]; TUBB4A (BioGRID) [PMID 32687490].
HSPA1A interacts with TUBG1 (BioGRID) [PMID 23443559]; TUBGCP2 (BioGRID) [PMID 23443559]; TUBGCP3 (BioGRID) [PMID 23443559]; TUBGCP4 (BioGRID) [PMID 23443559]; TUFM (BioGRID) [PMID 35831314]; TWF1 (BioGRID) [PMID 32687490]; TWF2 (BioGRID) [PMID 32687490]; TXN (BioGRID) [PMID 35831314]; TXNDC5 (BioGRID) [PMID 32687490]; TXNIP (BioGRID) [PMID 27437069, 31669268]; TXNRD1 (BioGRID) [PMID 32687490]; TYRO3 (BioGRID) [PMID 35384245]; U2AF2 (BioGRID) [PMID 26641092]; UAP1 (BioGRID) [PMID 32687490]; UBA1 (BioGRID/HPRD) [PMID 16263121, 32687490]; UBA5 (BioGRID) [PMID 32687490]; UBA6 (BioGRID) [PMID 32687490]; UBAP2 (BioGRID) [PMID 32687490, 33961781]; UBAP2L (BioGRID) [PMID 32687490]; UBASH3A (BioGRID) [PMID 31659016]; UBASH3B (BioGRID) [PMID 19380743]; UBE2D3 (BioGRID) [PMID 32401531]; UBE2K (BioGRID) [PMID 32687490]; UBE2M (BioGRID) [PMID 28581483, 33961781]; UBE2N (BioGRID) [PMID 32687490].
HSPA1A interacts with UBE2O (BioGRID) [PMID 32687490]; UBE2R2 (BioGRID) [PMID 32687490]; UBE2T (BioGRID) [PMID 32687490]; UBE2Z (BioGRID) [PMID 32687490]; UBE3A (BioGRID) [PMID 22645313]; UBL4A (BioGRID) [PMID 23246001]; UBQLN2 (BioGRID) [PMID 27477512, 30442662, 36423739]; UBR1 (BioGRID) [PMID 32687490]; UBR4 (BioGRID) [PMID 33957083]; UBXN6 (BioGRID) [PMID 22337587]; UCHL3 (BioGRID) [PMID 30559450]; UFL1 (BioGRID) [PMID 32807901]; UFM1 (BioGRID) [PMID 32687490]; UGP2 (BioGRID) [PMID 32687490]; UHRF1 (BioGRID) [PMID 27489107]; UPF1 (BioGRID) [PMID 32687490, 35271311]; UPK1A (BioGRID) [PMID 33961781]; URM1 (DIP) [PMID 19017811]; USO1 (BioGRID) [PMID 32687490]; USP10 (BioGRID) [PMID 32382008]; USP11 (BioGRID) [PMID 31504778, 33567341]; USP14 (BioGRID) [PMID 32687490]; USP19 (BioGRID) [PMID 32687490]; USP24 (BioGRID) [PMID 33961781]; USP43 (BioGRID) [PMID 30135474].
HSPA1A interacts with USP5 (BioGRID) [PMID 32687490]; USP50 (BioGRID) [PMID 20930503]; USP9X (BioGRID/HPRD) [PMID 16306228, 32687490]; VARS1 (BioGRID) [PMID 32687490]; VASP (BioGRID) [PMID 32687490]; VAT1 (BioGRID) [PMID 32687490]; VBP1 (BioGRID) [PMID 32687490]; VCAM1 (IntAct/BioGRID) [PMID 19738201, 22623428]; VCP (BioGRID/HPRD) [PMID 16306228, 23383273, 32687490, 35562734]; VHL (BioGRID) [PMID 14636579]; VIM (BioGRID) [PMID 32687490]; VIRMA (BioGRID) [PMID 29507755]; VPS25 (BioGRID) [PMID 33961781]; VPS26A (BioGRID) [PMID 32687490]; VPS28 (BioGRID) [PMID 32687490]; VPS29 (BioGRID) [PMID 32687490]; VRK3 (BioGRID) [PMID 28927264]; VWCE (BioGRID) [PMID 28514442, 33961781]; WASHC1 (BioGRID) [PMID 33961781]; WBP11 (BioGRID) [PMID 32687490]; WBP2 (BioGRID) [PMID 32687490]; WDHD1 (BioGRID) [PMID 33961781]; WDR1 (BioGRID) [PMID 32687490]; WDR35 (BioGRID) [PMID 33961781]; WDR5 (BioGRID) [PMID 33022573].
HSPA1A interacts with WDR6 (HPRD) [PMID 11912194]; WDR76 (BioGRID) [PMID 27248496, 31353912]; WDTC1 (BioGRID) [PMID 37689310]; WNK1 (BioGRID) [PMID 32687490, 33961781]; WNK3 (BioGRID) [PMID 33961781]; WTAP (IntAct/BioGRID) [PMID 29507755]; WWOX (BioGRID) [PMID 24550385, 32687490]; WWP2 (BioGRID) [PMID 31048545, 33961781]; XAB2 (BioGRID) [PMID 32687490]; XIAP (BioGRID) [PMID 29255093]; XPO1 (HPRD) [PMID 16263121]; XPO7 (BioGRID) [PMID 32687490]; XRCC5 (HPRD) [PMID 16212417]; XRCC6 (BioGRID) [PMID 32687490]; YAP1 (BioGRID) [PMID 27684187, 31501420, 33961781]; YBX1 (IntAct/BioGRID) [PMID 22939629, 25497084, 35831314]; YEATS4 (HPRD) [PMID 12963728]; YES1 (BioGRID) [PMID 31980649]; YIF1A (HPRD) [PMID 12963728]; YKT6 (BioGRID) [PMID 32687490]; YTHDF1 (BioGRID) [PMID 33961781]; YWHAB (IntAct/BioGRID/HPRD) [PMID 11912194, 15324660]; YWHAE (BioGRID/HPRD) [PMID 11912194, 16306228, 17979178]; YWHAG (IntAct/BioGRID/HPRD) [PMID 15324660]; YWHAH (BioGRID) [PMID 32687490].
HSPA1A interacts with YWHAQ (IntAct/BioGRID/HPRD) [PMID 15324660, 32687490]; YWHAZ (IntAct/BioGRID/HPRD) [PMID 11912194, 15324660, 16306228, 32687490]; ZBTB18 (IntAct/BioGRID) [PMID 35800763, 36414381]; ZBTB33 (BioGRID) [PMID 32687490]; ZBTB7A (BioGRID) [PMID 26446488]; ZC2HC1A (BioGRID) [PMID 32687490]; ZC3H11A (BioGRID) [PMID 32687490]; ZC3H15 (BioGRID) [PMID 32687490]; ZC3H18 (BioGRID) [PMID 29298432]; ZC3HAV1 (BioGRID) [PMID 32687490]; ZEB1 (BioGRID) [PMID 34462429]; ZFYVE19 (BioGRID) [PMID 32687490]; ZMYM2 (BioGRID) [PMID 35831314]; ZNF217 (BioGRID) [PMID 35831314]; ZNF318 (BioGRID) [PMID 33961781]; ZNF330 (BioGRID) [PMID 32687490]; ZNF384 (BioGRID) [PMID 32687490]; ZNF503 (BioGRID) [PMID 33961781]; ZNF598 (BioGRID) [PMID 28685749]; ZNF703 (BioGRID) [PMID 33961781]; ZRANB1 (BioGRID) [PMID 35944360]; ZRANB2 (BioGRID) [PMID 32687490]; ZSWIM7 (BioGRID) [PMID 33961781]; ZUP1 (BioGRID) [PMID 29563501]; ZYX (BioGRID) [PMID 32687490].
HSPA1A is in a complex with ACTB (CORUM) [PMID 11707406]; ACTN4 (CORUM) [PMID 11707406]; BAG1 (CORUM) [PMID 9305631]; BAG5 (CORUM) [PMID 15603737]; BMI1 (CORUM) [PMID 12167701]; CBX2 (CORUM) [PMID 12167701]; CBX4 (CORUM) [PMID 12167701]; CBX8 (CORUM) [PMID 12167701]; CLTC (CORUM) [PMID 9233772]; CTBP1 (CORUM) [PMID 16140033]; HDAC1 (CORUM) [PMID 16140033]; HERC1 (CORUM) [PMID 9233772]; HMG20A (CORUM) [PMID 16140033]; HMG20B (CORUM) [PMID 16140033]; HSP90AB1 (CORUM) [PMID 11707406]; HSPA1B (CORUM) [PMID 16140033]; HSPA4 (CORUM) [PMID 15603737]; HSPA8 (CORUM) [PMID 11707406]; ITGB2 (CORUM) [PMID 11707406]; KDM1A (CORUM) [PMID 16140033]; LAMA3 (CORUM) [PMID 11707406]; MPP3 (CORUM) [PMID 11707406]; NOS1 (CORUM) [PMID 15466472]; P2RX7 (CORUM) [PMID 11707406]; PHC1 (CORUM) [PMID 12167701].
HSPA1A is in a complex with PHC2 (CORUM) [PMID 12167701]; PHC3 (CORUM) [PMID 12167701]; PHF21A (CORUM) [PMID 16140033]; PHF21B (CORUM) [PMID 16140033]; PI4KA (CORUM) [PMID 11707406]; PRKN (CORUM) [PMID 15603737]; PTPRB (CORUM) [PMID 11707406]; RCOR1 (CORUM) [PMID 16140033]; RCOR3 (CORUM) [PMID 16140033]; RING1 (CORUM) [PMID 12167701]; RNF2 (CORUM) [PMID 12167701]; RREB1 (CORUM) [PMID 16140033]; SCMH1 (CORUM) [PMID 12167701]; SMARCA5 (CORUM) [PMID 12167701]; STUB1 (CORUM) [PMID 15466472]; SVIL (CORUM) [PMID 11707406]; YY1 (CORUM) [PMID 12167701]; ZMYM2 (CORUM) [PMID 16140033]; ZNF217 (CORUM) [PMID 16140033].